# Mesomelic/rhizomelic limb shortening

Organism: Homo sapiens
Source: Human Phenotype Ontology gene annotations

Genes with this phenotype in their diseases (2):
- ASXL1 (ASXL transcriptional regulator 1): Bohring-Opitz syndrome (OMIM:605039)
- SHOX (SHOX homeobox): Langer mesomelic dysplasia (ORPHA:2632, very frequent)

Identifier: HP:0005026
Parent terms: is a Rhizomelia
